# spindle pole

Organism: Canis lupus familiaris
Source: Gene Ontology annotations
Aspect: cellular component
Evidence codes: IBA biological aspect of ancestor; IDA direct assay; IEA electronic annotation; ISS sequence or structural similarity

Either of the ends of a spindle, where spindle microtubules are organized; usually contains a microtubule organizing center and accessory molecules, spindle microtubules and astral microtubules.

Genes annotated directly (10):
- AURKA (aurora kinase A): is active in, IBA | located in, IDA PMID:27926875; IEA
- TPX2 (TPX2 microtubule nucleation factor): colocalizes with, IBA; IEA | located in, IEA
- NEDD9 (neural precursor cell expressed, developmentally down-regulated 9): located in, IDA PMID:27926875; IEA
- INPPL1 (inositol polyphosphate phosphatase like 1): located in, IDA PMID:27926875; IEA
- UMOD (uromodulin): located in, ISS
- DYNC2I1 (dynein 2 intermediate chain 1): colocalizes with, IBA; IEA
- PSRC1 (proline and serine rich coiled-coil 1): colocalizes with, IBA; IEA | located in, IEA
- DYNLT2B (dynein light chain Tctex-type 2B): colocalizes with, IEA
- UNC119 (unc-119 lipid binding chaperone): is active in, IBA | located in, IEA; ISS
- DIAPH3 (diaphanous related formin 3): is active in, IEA

Genes annotated directly: located in, IEA (85):
- A0A8I3MHD5
- A0A8I3MHE3
- A0A8I3NAT2
- A0A8I3NPG2
- A0A8I3PRX9
- AAAS (aladin WD repeat nucleoporin)
- ABRAXAS2 (abraxas 2, BRISC complex subunit)
- ALPK1 (alpha kinase 1)
- AUNIP (aurora kinase A and ninein interacting protein)
- CALM1 (calmodulin 1)
- CDC25B (cell division cycle 25B)
- CDK5RAP2 (CDK5 regulatory subunit associated protein 2)
- CEP104 (centrosomal protein 104)
- CEP128 (centrosomal protein 128)
- CEP85 (centrosomal protein 85)
- CEP89 (centrosomal protein 89)
- CETN1 (centrin 1)
- CFAP100 (cilia and flagella associated protein 100)
- CFAP53 (cilia and flagella associated protein 53)
- CTDP1 (CTD phosphatase subunit 1)
- CTNNB1 (catenin beta 1)
- DYNC1I1 (dynein cytoplasmic 1 intermediate chain 1)
- EFHC1 (EF-hand domain containing 1)
- FAM110A (family with sequence similarity 110 member A)
- FBF1 (Fas binding factor 1)
- FUNDC2 (FUN14 domain containing 2)
- GNAI1 (G protein subunit alpha i1)
- HNRNPU (heterogeneous nuclear ribonucleoprotein U)
- IKBKG (inhibitor of nuclear factor kappa B kinase regulatory subunit gamma)
- KANSL3 (KAT8 regulatory NSL complex subunit 3)
- KATNA1 (katanin catalytic subunit A1)
- KATNAL1 (katanin catalytic subunit A1 like 1)
- KATNAL2 (katanin catalytic subunit A1 like 2)
- KATNB1 (katanin regulatory subunit B1)
- KIF11 (kinesin family member 11)
- KNTC1 (kinetochore associated 1)
- LOC100682736 (microtubule-associated protein RP/EB family member 1-like)
- LOC100688306 (BRCA2 and CDKN1A-interacting protein-like)
- LOC102152698 (microtubule-associated protein RP/EB family member 1-like)
- LOC102153034 (calmodulin-like protein 3)
- LOC479047 (tubulin tyrosine ligase-like family, member 13)
- LOC610150 (lys-63-specific deubiquitinase BRCC36-like)
- MAD1L1 (mitotic arrest deficient 1 like 1)
- MAPKBP1 (mitogen-activated protein kinase binding protein 1)
- MAPRE1 (microtubule associated protein RP/EB family member 1)
- MCRS1 (microspherule protein 1)
- NEK2 (NIMA related kinase 2)
- NEK6 (NIMA related kinase 6)
- NEK7 (NIMA related kinase 7)
- NIN (ninein)
- NUDCD2 (NudC domain containing 2)
- NUMA1 (nuclear mitotic apparatus protein 1)
- NUP62 (nucleoporin 62)
- NUP62CL (nucleoporin 62 C-terminal like)
- ODF2 (outer dense fiber of sperm tails 2)
- PKP4 (plakophilin 4)
- PLK2 (polo like kinase 2)
- PLK5 (polo like kinase 5 (inactive))
- POC1A (POC1 centriolar protein A)
- POC1B (POC1 centriolar protein B)
- PPP2CA (protein phosphatase 2 catalytic subunit alpha)
- PPP2CB (protein phosphatase 2 catalytic subunit beta)
- RAB11A (RAB11A, member RAS oncogene family)
- RALBP1 (ralA binding protein 1)
- RASSF1 (Ras association domain family member 1)
- RGS14 (regulator of G protein signaling 14)
- RMDN1 (regulator of microtubule dynamics 1)
- RMDN2 (regulator of microtubule dynamics 2)
- RMDN3 (regulator of microtubule dynamics 3)
- SGO1 (shugoshin 1)
- SPAST (spastin)
- SPATA17 (spermatogenesis associated 17)
- TBCCD1 (TBCC domain containing 1)
- TOPBP1 (DNA topoisomerase II binding protein 1)
- TOPORS (TOP1 binding arginine/serine rich protein, E3 ubiquitin ligase)
- TTC28 (tetratricopeptide repeat domain 28)
- TUBGCP2 (tubulin gamma complex component 2)
- TUBGCP3 (tubulin gamma complex component 3)
- TUBGCP4 (tubulin gamma complex component 4)
- TUBGCP5 (tubulin gamma complex component 5)
- TUBGCP6 (tubulin gamma complex component 6)
- UNC119B (unc-119 lipid binding chaperone B)
- VPS4A (vacuolar protein sorting 4 homolog A)
- WDR73 (WD repeat domain 73)
- ZW10 (zw10 kinetochore protein)

Genes annotated directly: is active in, IBA | located in, IEA (17):
ANKRD53, ASPM, CENPF, CEP19, CEP44, CEP95, CKAP5, CSPP1, DCTN1, LATS1, LATS2, MTCL1, NEDD1, PLK1, PLK3, SPDL1, WDR62

Genes annotated directly: is active in, IBA (5):
- AURKB (aurora kinase B)
- AURKC (aurora kinase C)
- LOC100684434 (aurora kinase A-like)
- LOC119867156 (aurora kinase B-like)
- TACC1 (transforming acidic coiled-coil containing protein 1)

Further genes annotated to more specific terms (25):
- SMC1A (structural maintenance of chromosomes 1A)
- UBXN2B (UBX domain protein 2B)
- FAM161A (FAM161 centrosomal protein A)
- CNTRL (centriolin)
- NUBP2 (NUBP iron-sulfur cluster assembly factor 2, cytosolic)
- EML1 (EMAP like 1)
- SPAG5 (sperm associated antigen 5)
- DLGAP5 (DLG associated protein 5)
- KASH5 (KASH domain containing 5)
- IK (IK cytokine)
- SPOUT1 (SPOUT domain containing methyltransferase 1)
- KLHL21 (kelch like family member 21)
- STAG2 (STAG2 cohesin complex component)
- LOC119868017 (putative methyltransferase C9orf114)
- KATNBL1 (katanin regulatory subunit B1 like 1)
- SMC3 (structural maintenance of chromosomes 3)
- MISP (mitotic spindle positioning)
- NSMCE1 (NSE1 homolog, SMC5-SMC6 complex component)
- TUBG1 (tubulin, gamma 1)
- MAP10 (microtubule associated protein 10)
- GIT1 (GIT ArfGAP 1)
- KIF20B (kinesin family member 20B)
- SACK1D (scaffolding CK1 anchoring protein D)
- KLHL22 (kelch like family member 22)
- CEP250 (centrosomal protein 250)

Identifier: GO:0000922
Parent terms: is a cellular anatomical structure; part of spindle
Child terms with annotated genes: polar microtubule (3); spindle pole centrosome (10); meiotic spindle pole (2); mitotic spindle pole (25)
